# Endometrial sarcoma

Organism: Homo sapiens
Source: DisGeNET, all sources
Class: Neoplastic Process

Score below 0.1, mostly text-mined (6):
CCND1, EGFR, KIT, PGR, PHF1, YWHAE

UMLS: C2959547
